Organism: Nakaseomyces glabratus CBS 138
Source: Gene Ontology annotations
Aspect: molecular function
Evidence codes: IEA electronic annotation

Genes annotated directly (2):
- CAGL0D00176g: enables, IEA
- GLT1 (glutamate synthase (NADH)): enables, IEA

Further genes annotated to more specific terms (1):
GDH2

GO term: oxidoreductase activity, acting on the CH-NH2 group of donors, NAD or NADP as acceptor
Catalysis of an oxidation-reduction (redox) reaction in which a CH-NH2 group acts as a hydrogen or electron donor and reduces NAD+ or NADP.
Identifier: GO:0016639
Parent terms: is a oxidoreductase activity, acting on the CH-NH2 group of donors
Child terms with annotated genes: amino-acid dehydrogenase [NAD(P)+] activity (1)
